# histone H4K20 monomethyltransferase activity

Organism: Macaca mulatta
Source: Gene Ontology annotations
Aspect: molecular function
Evidence codes: IEA electronic annotation

Catalysis of the reaction: L-lysyl20-[histone H4] + S-adenosyl-L-methionine = H+ + N6-methyl-L-lysyl20-[histone H4] + S-adenosyl-L-homocysteine. This reaction is the addition of a methyl group to the unmethylated lysine residue at position 20 of histone H4, producing histone H4K20me.

Genes annotated directly: enables, IEA (4):
- KMT5C (lysine methyltransferase 5C)
- PRDM6 (PR/SET domain 6)
- KMT5B (lysine methyltransferase 5B)
- KMT5A (lysine methyltransferase 5A)

Identifier: GO:0140944
Synonyms: histone H4K20 monomethylation; histone lysine N-monomethyltransferase activity (H4-K20 specific)
Parent terms: is a histone H4K20 methyltransferase activity
